Phenotype: spontaneous reversal rate variant
Species: Caenorhabditis elegans
Database: WormBase phenotype annotations
Description: Any variation in the processes that govern the rate at which spontaneous backward locomotion is initiated compared to control.
Identifier: WBPhenotype:0001506
Parent terms: is a spontaneous reversal variant
Child terms with annotated genes: increased frequency of spontaneous reversal initiation (5); reduced frequency of spontaneous reversal initiation (6)

Genes whose perturbation gives this phenotype (14):
- daf-7 (Dauer larva development regulatory growth factor daf-7): (allele) WBPaper00057227
- eat-16 (RGS domain-containing protein;Regulator of G-protein signaling 7): (allele) WBPaper00035489; (allele) WBPaper00037778
- egl-10 (Regulator of G-protein signaling egl-10): (allele) WBPaper00037778
- flp-20 (FMRF-Like Peptide): (allele) WBPaper00049074
- glc-1 (Glutamate-gated chloride channel alpha): (RNAi) WBPaper00027150
- glr-1 (Glutamate receptor 1): (allele) WBPaper00038270
- goa-1 (Guanine nucleotide-binding protein G(o) subunit alpha): (allele) WBPaper00004721
- mec-10 (Degenerin mec-10): (allele) WBPaper00049074
- mec-4 (Degenerin mec-4): (allele) WBPaper00049074
- nlg-1 (Carboxylesterase type B domain-containing protein;Neuroligin-1): (allele) WBPaper00035615; (allele) WB:WBVar00249518
- ocrl-1 (Rho-GAP domain-containing protein): (allele) WBPaper00035489
- pdf-1 (Pigment dispersing factor homolog pdf-1): (allele) WBPaper00031656
- pdfr-1 (Calcitonin receptor-like protein 1): (allele) WBPaper00041718
- rsbp-1 (Abi_C domain-containing protein): (allele) WBPaper00035489

Further genes annotated to more specific terms (9):
adsl-1, ctl-2, marc-6, rig-3, sel-11, unc-7, unc-9, Y54G11A.22, Y54G11A.24
